regulation of adaptive immune response
Canis lupus familiaris, Gene Ontology annotations

Any process that modulates the frequency, rate, or extent of an adaptive immune response.

Identifier: GO:0002819
Parent terms: is a regulation of immune response
Regulates: regulates adaptive immune response
Child terms with annotated genes: negative regulation of adaptive immune response (30); positive regulation of adaptive immune response (66); regulation of adaptive immune response based on somatic recombination of immune receptors built from immunoglobulin superfamily domains (95)
Aspect: biological process
Evidence codes: IEA electronic annotation

Genes annotated directly: involved in, IEA (4):
- ADCY7 (adenylate cyclase 7)
- AHR (aryl hydrocarbon receptor)
- IL4I1 (interleukin 4 induced 1)
- CD160 (CD160 molecule)

Further genes annotated to more specific terms (99):
A0A8I3NRG2 A0A8I3P952 A0A8I3RZ11 A0A8I3S1U9 A0A8I3S4T9 AKIRIN2 ALOX15 ANXA1 ASCL2 AZGP1 B2M BRD2 BTLA C17orf99 C4BPB CARD9 CCR2 CD1A8 CD1B CD1D CD226 CD69 DENND1B DLA-12 DLA-79
DLA88 EP300 FADD FBXO38 FOXJ1 FOXP3 FZD5 HAVCR2 HMCES HMGB1 IL12A IL12B IL12RB1 IL18 IL18R1 IL1B IL2 IL23A IL23R IL27 IL27RA IL4 JAK3 KLHL22 KLRD1
KMT5C LAG3 LOC100683099 LOC100855476 LOC102156626 LOC119876868 LOC490269 LOXL3 MAD2L2 MALT1 MLH1 MSH2 NECTIN2 NFKBIZ NLRP10 P18466 PARP3 PAXIP1 PRKAA1 PRKCZ PTPRC PVR PYCARD RC3H1 RC3H2
RIF1 RSAD2 SAMSN1 SASH3 SECTM1 SHLD1 SKAP1 SLAMF1 SLC22A13 SMAD7 SOCS5 STAT5A SUPT6H SUSD4 TBX21 TFRC TGFB1 TNFRSF1B TNFSF13 TP53BP1 TRAF2 USP5 YWHAG ZP3
